Neurofibroma
Homo sapiens, Enrichr library Rare Diseases GeneRIF Gene Lists

Set type: genes associated with a disease
Resource: https://www.ncbi.nlm.nih.gov/gene/about-generif

Genes (163):
AHR, AKT1, ALDH1A1, ANO1, ATAD5, ATRX, AXL, BCL2L1, BIRC5, BMP3, BRAF, BRCA1, BRCA2, BRD4, BUB1B, CALB2, CALM1, CAV1, CCL5, CCN1, CCN3, CCN4, CCN5, CD34, CD44,
CDKN1A, CDKN2A, CDKN2B, CDKN2B-AS1, CHEK2, CNNM4, COQ6, CRABP2, CTNNA3, CTNNB1, CUL4A, CX3CR1, CXADR, CXCL12, CXCR4, CYP19A1, DCAF1, DCX, DDB1, DHH, DNMT1, DPYSL2, EGFR, EIF3A, ELP1,
ENO2, ERBB2, EZH2, FGF2, FOS, GDNF, GH1, HGS, HRAS, IDH1, IGF1R, IL12RB1, IL1B, IRS2, KDM2B, KIF5B, KIR2DL5A, KIT, KITLG, KRAS, KSR1, L1CAM, LATS1, LATS2, LRPPRC,
LZTR1, MAF, MAGEA3, MAGEB2, MAP2K1, MAPK1, MATN2, MDK, MEIS1, MET, MIB1, MIR10B, MIR152, MIR21, MIR29C, MITF, MKI67, MME, MMP13, MSH2, MSH4, MSH6, MTHFR, MTOR, MUC16,
MVP, NEK2, NES, NF1, NF2, NR0B1, NRAS, NRG1, OMG, PBK, PDGFRA, PDPN, PMS2, PRKCZ, PRKG2, PRNP, PTEN, PTGS2, PTPN11, PTPRJ, RAC1, RARRES1, RASGEF1B, RASSF1, RB1,
RBX1, RET, RNF135, RNF213, RPSA, RYR1, S100B, SDHB, SDHD, SEMA3F, SEMA4F, SERPINF1, SLC6A4, SMARCB1, SMARCE1, SOS1, SOX10, SOX9, SPP1, SPRED1, STAT3, SUZ12, TAGLN, TERT, TNC,
TNFSF10, TNXB, TOP2A, TP53, TPT1, TYK2, UCHL1, UHMK1, UTP6, VCP, VEGFA, VHL, YAP1
